# LMAN1

Organism: Homo sapiens
Source: miEAA, NPInter mature

microRNAs (53):
- hsa-miR-101-3p
- hsa-miR-1252-5p
- hsa-miR-1283
- hsa-miR-130b-3p
- hsa-miR-141-3p
- hsa-miR-154-3p
- hsa-miR-16-2-3p
- hsa-miR-181a-3p
- hsa-miR-181b-5p
- hsa-miR-181c-3p
- hsa-miR-181d-5p
- hsa-miR-186-3p
- hsa-miR-195-3p
- hsa-miR-200a-3p
- hsa-miR-203a-3p
- hsa-miR-221-3p
- hsa-miR-302a-3p
- hsa-miR-30a-3p
- hsa-miR-30d-3p
- hsa-miR-30e-3p
- hsa-miR-3136-5p
- hsa-miR-3146
- hsa-miR-3174
- hsa-miR-3185
- hsa-miR-335-3p
- hsa-miR-34a-3p
- hsa-miR-34c-3p
- hsa-miR-371a-3p
- hsa-miR-4255
- hsa-miR-4262
- hsa-miR-4278
- hsa-miR-4286
- hsa-miR-449a
- hsa-miR-449b-3p
- hsa-miR-452-3p
- hsa-miR-487a-3p
- hsa-miR-495-3p
- hsa-miR-497-3p
- hsa-miR-539-5p
- hsa-miR-543
- hsa-miR-548b-3p
- hsa-miR-548d-3p
- hsa-miR-556-3p
- hsa-miR-595
- hsa-miR-607
- hsa-miR-641
- hsa-miR-653-5p
- hsa-miR-655-3p
- hsa-miR-7-1-3p
- hsa-miR-7-2-3p
- hsa-miR-802
- hsa-miR-938
- hsa-miR-944
